Set: PMC9246109-pbio.3001682.s004.xlsx-deseq typeIvs4C dn-Type I Arrested Versus 4C Down-Regulated
Species: Homo sapiens
Database: Enrichr library Rummagene signatures
Study: PMC9246109
Set type: gene sets mined from supplementary tables of open-access papers
Resource: https://rummagene.com/

Labelled down (1153):
CENPQ, TGIF2LX, MSRA, FBXO11, SMYD2, ITGB1BP1, SRP19, RPLP2, FNTA, MRPS31, H2BC13, TSPO, NECTIN3, FANCL, JAGN1, ZC3H11B, PEX3, NR2C1, MAP4K1, CPSF3, FABP5, LCA5, YBX2, CHD6, NME1-NME2,
TMEM129, CDON, PLRG1, RAB18, PREP, CIRSR, ATP5ME, GEMIN2, SNRPB2, RPL13A, H3-3A, USP53, CHEK1, GPR37, CDC25A, FAM90A2P, FEZ2, CHRNA5, GNG5B, IPO13, CTRB2, DPPA5, NAA20, MPC1, PRKCI,
FBXL7, PSMC6, DYNC1I2, EMX1, NXPH1, PPP1R14B, COMMD6, TRIM49D1, SAMD5, PCNA, ST14, ACVR1, MMUT, RPL36, MCTS1, RPL11, UNC13C, PCID2, CYB5A, H4C16, ASPNAT, CDC37L1, FBXL22, TESC, RPL36A,
PPP1R35, COX14, SLC25A5, FOXI3, ORMDL1, DGAT2, CCM2L, CT47A5, SCAMP1, GTSF1, MAFG, GMPR2, SRSF12, UST, CCNE2, NIFK, CT47A10, HIGD2B, CT47B1, COIL, SNRPE, FAM90A16, TRIM33, MRPL10, RADIL,
GNA11, COPS9, CENPA, FAM90A26, TRIOBP, PTS, IQCJ-SCHIP1, CDC34, KIFBP, CKS2, RBMX2, AHCYL1, SSBP1, KTI12, PURA, EPHA1, ACOT4, ENKD1, CISD1, ZHX1, CSNK2B, HENMT1, UBE2V2, ZNRF1, SRXN1,
HDGFL2, RNF5, BAG3, RWDD1, TPT1, SPAG16, CEBPB, CHKB, RAB23, GMPR, SRFBP1, PCBP1, ETHE1, PNKP, TMEM216, TUBAL3, AKR1B1, HERC4, ECI1, OLFML1, MAP6D1, UPF1, ENY2, COX7C, MAD2L1,
RPS18, CT47A6, CBX8, TIMM9, CCDC181, TOPBP1, LARP1B, CNOT11, CNN3, KHDRBS3, PSMB5, SCCPDH, RANBP9, DNAJC9, NUP37, RTRAF, RPL18A, MOS, NSDHL, THG1L, MAPK14, PHYHD1, RPF1, COPRS, CREB3,
MRE11, PRDM4, AKT1, GRHPR, TRIM43, METTL5, EOLA2, MORF4L1, RPS26P11, CDC73, NHSL2, RTN4R, BOD1L2, ATP6V1G1, ASPSCR1, MAP3K4, INTS10, TMEM248, CILK1, RSPH10B, TIMM23B, EFCAB7, HHEX, ADO, AP4B1,
ARMC10, AKAP7, NETO2, NEBL, RPL37A, FNTB, SULF2, OLIG1, NIPSNAP3A, FBXW12, LPCAT4, ZBED4, RNPC3, DONSON, RPL29, SNX25, IGFBP2, RNF31, UBALD2, SMAP1, DCPH1, SPIRE1, SEC61G, UQCC6, BLOC1S1,
OXT, SALL2, CLDND2, CCBE1, RPL37, MAP4K3, NCKAP1, SAMD3, H3C14, VPS29, PTOV1, PABPC1, TBCA, MAZ, H4C14, ACTG1, H4C1, ABRAXAS1, RPL39L, LTN1, ZMYM2, H4C2, ITGB3BP, SDAD1, YIF1A,
SCO2, GTF2B, UCHL3, BAIAP2L2, CT47A8, RPL27A, MYL12B, ITM2C, RP9, ZC3H6, NDUFA8, TEN1, RAB4B, ZNF513, YBX3, ZBBX, NMNAT3, TUBB3, SMIM19, MGST2, RPL21, PARP12, SDCCAG8, TBC1D25, NDUFA1,
GRK2, HAUS8, TFE3, REXO2, FGF18, SF3B5, TM2D3, ATP5MGL, RASA1, TRIM51, RGS7, H4C13, PRKCZ, RNF139, MRPS21, MEPCE, RPL35A, RPS24, JUND, PIAS4, ZMYM3, MYOCOS, CXXC4, ARL14EP, SEMA4B,
FAM90A7, HOXA4, CCDC59, DNAH10, FYN, BCLAF3, NDUFAF4, SAP30, TROAP, FAM90A12, ANO4, CT47C1, PSMD11, NKAPD1, PGS1, ZNF143, TIMD4, SASH1, ACTN3, COX4I2, IAH1, CXCL14, NDUFB8, OR1N1, RSPH10B2,
RPP21, CCT8, CCZ1B, GNB2, NDUFA12, PFDN4, SMIM13, OXA1L, HPF1, KAT2A, SAYSD1, RPS2, UAP1, RTN4IP1, STX4, TUBA1A, TRIM51G, APIP, CCNB2, RPL26L1, PDCD5, GTF2H2, DUS4L, HAGH, COX7A2P2,
PKIG, HBE1, GTF2H2C, RARA, OR1E1, ESRP1, SDHB, VRK2, MT1X, SWI5, GOPC, BTBD6, FLOT1, SPICE1, DET1, OTOGL, RPL8, LIN7C, PIK3R1, DYNC2LI1, NTAN1, AIP, ERMARD, RPL18, SIVA1,
NDUFA11, TWIST1, HAUS1, MOB4, ESRRA, NTAQ1, C5, SNRPF, CPXM2, VDAC3, HERPUD2, IFTAP, OVOL2, HSP90AA1, GALNT1, SF3A2, MZT2A, ZFPM2, MT2A, SMARCA4, CDC5L, DARS1, MPP1, CCNH, DNALI1,
AKR1C3, ZC3H11A, COX7A2, NSMCE3, RPL5, NDUFS4, UNCX, VRK1, MAPKAP1, RSL24D1, ARC, FAM90A18, GNAI2, MAPKAPK2, TIMM23, PRMT5, SUB1, GHITM, CT47A2, SF3B6, TMEM147, GPR174, EIF2A, H4C11, MRPL32,
TRIM49D2, U2AF1L4, CDH24, TRIM77, ACBD3, PECR, PSMB6, BHLHE23, GRINA, FBXO34, B3GNT9, MED11, CADPS2, C2CD2L, DCAF15, SLC6A5, GPR39, MOSPD3, MPRIP, PHB2, GEMIN8, MBD4, UBLCP1, WFDC2, NOL7,
MDGA2, PTK2B, TMEM60, NFKB2, TRIM49B, ACAT1, PPP1CC, CUX2, MAGOH, AGTPBP1, EMP2, MORN2, NDUFB6, DHX36, RPS15A, CCDC146, MSR1, MRPL36, BMF, CSNK1E, OOSP1, PFDN5, H2AB3, PSTPIP1, PSMA3,
EMILIN3, KIN, MRPL13, STIMATE, DNAJB2, HYLS1, CENPS-CORT, GMNN, H3-5, UBE2Q1, DLGAP5, TGS1, CCDC92, UNC5C, POLR2J3, PGRMC2, APPL1, UBA52, AVEN, RPS16, ZAR1, MYL12A, CNOT2, KRR1, MTF2,
BAG2, TTF1, MAPK4, SYF2, NME7, RNF130, MAP2K1, RNF207, FAM117A, DBI, DNAJC21, ZCRB1, SLC7A11, TTC9C, ARHGAP18, CCDC25, FAM90A14, UBE2S, UBE2A, TMEM183BP, TMEM183A, TPK1, SRBD1, PELO, H2AX,
TMEM101, SURF2, PSMD1, RFNG, TMEM141, COPS5, GOSR1, H4C6, LOXHD1, RPS6KA1, RPL7, PTRH2, CLEC10A, MRPL52, NR1I3, CENPK, SIX5, MAP1LC3B2, TYW3, RAB5IF, CAPZA1, HSF2BP, CT47A7, KPNA3, FAM90A27P,
PPIG, EXOSC8, NLRP4, TOMM5, COX4I1, NSA2, MTA3, H4C15, ZNF395, SELENOT, EOLA1, GOLPH3, UBE2T, ZCWPW1, SMCO4, RPS21, SLC13A3, ARL4A, IL3RA, PPP2R5D, SRI, FMO2, RPS26, ERLEC1, SPCS1,
ZC3H8, RPL9, MANF, RPSA, ARHGDIA, ABHD1, SMIM20, SEC62, ATP5PO, AGTRAP, MRPL40, ZRSR2, ENHO, ZNF277, SMDT1, LAMTOR3, TCEA2, FER, DDT, SLC16A8, RPS27A, PRLHR, NMRK2, FAM90A23, RPL27,
TMEM200A, RXYLT1, MPND, MRPS10, FAM90A8, RRAGC, CYFIP1, MACO1, MEN1, H3C13, ARID2, FBXO27, RPS17, WDR41, DDTL, SNURF, USP16, PABIR2, SMIM26, LIPT1, EBF3, TMEM256, TRIM64B, AMBP, CYSTM1,
YDJC, H4C4, RPS20, SLC1A6, ATP13A3, CLPS, HIGD2A, PHF14, LETMD1, QDPR, NAPG, PSMA2, RPS11, RGS10, FOXP3, H4C8, RPS25, ATP5MC2, GPR137B, GMPPA, SP3, DUS1L, RPL37AP8, CTAG1B, KLHDC2,
NME2P1, CCDC148, TMEM35B, AKR1C2, PHPT1, SP5, SRM, EIF3H, FAM90A22, RPS23, SEC24B, LYSET, MAP1LC3B, WWP1, SAMTOR, TGIF2LY, DUSP16, TMEM138, CLPTM1L, RBMS1, SIK3, NPC2, CT47A12, TCTN1, RHOG,
KPNA2, SAMD1, METTL25, TAFAZZIN, MED25, LRRC4, STK39, SRSF11, PHTF2, CT47A11, BRI3, TATDN1, FAM90A20, RXRB, ADAD1, ASF1A, GTF2H5, PBX1, FGFR3, RCCD1, PPP3CB, EVA1B, SMARCD2, CT47A3, DYNLT4,
SSB, ARHGAP8, NXPH4, ALAS1, FAM149B1, SCGB3A2, CUTA, GCH1, RPL26, ZNF784, SOCS1, RPL31, AKR1C4, IP6K2, POLR1E, CDK5, BCAR1, RPL28, RPSA2, LENG1, CDKAL1, RPS13, SNRNP70, MRPL11, UBR3,
RETREG2, LRP3, TRIM49, OOSP2, PARP2, PSMB4, MARK4, FAM90A10, ZFYVE28, SENP8, RPS7, ANKRD23, DNAI7, MYLIP, ZNF121, WDR26, MED19, PCDH11Y, NR2F2, F8A2, PAGR1, RPL19, GPHA2, COX5B, PAK1IP1,
PCP2, MYPOP, GRK3, CISH, F8A3, CTDNEP1, POLR1F, IMMP2L, YARS2, CCNI, GLRX, TXNDC17, NME2, IRF2BP1, TBCB, CWC25, PAFAH1B3, RANGRF, MRPL17, DUSP22, ZNF830, COPS2, FAM90A1, GRB7, RABL6,
BCR, OOEP, ADSL, PDCD7, ZUP1, DSE, KBTBD2, RIIAD1, MRPL15, H2AB1, NACC2, MIXL1, TARS1, CDA, FAM90A24, PDE7A, HCCS, RPS12, TRMT6, ATG10, RAD51AP1, LRRC1, DUSP5, L1CAM, NUP88,
HDDC2, SMIM15, CFAP298, FAM90A5, TCL1B, METTL22, CCZ1, DROSHA, LIN37, CYRIB, CTRB1, EEF1E1, GTF2H2C_2, CAPN13, PTPN3, HDGFL1, UCN, H2AC4, CCDC61, CENPS, H2AC8, RPS15, TP53INP2, CSTB, LSM5,
RPS19, CCR3, PABPC1L, ATP6V1F, GLCCI1, TMEM14EP, PTPN6, SCARA5, TMEM14C, CSRNP2, MTX1, DMKN, PGAP3, CHURC1-FNTB, FOXO6, TIPRL, EIF3E, SEC61B, SHISA8, CMTM8, CEP55, UBL5, ZNF22, ESD, GTF2F2,
TRIM43B, FXYD4, PCGF1, SELENOO, NUPR2, RPL22L1, RPL39, SS18L2, PSMA5, CEP295, NFKBIE, MFAP2, CHSY1, CFAP58, HSP90AA4P, ALG13, ZNF598, CZIB, CDH22, F8A1, BRIX1, AQR, RASGRP1, AKAP1, MRPS28,
TRIM64, KMT2B, MRPS24, TMEM54, PCDH11X, LNX1, ELOVL2, GALNT18, TIAL1, CCDC174, WIPI2, FNDC3A, GNPTG, SLC25A28, ITPA, COX8A, OR8G5, SLC35B1, HOXD1, ACTR3B, SLC39A4, SERF1B, EIF3K, SNAPIN, RPL7A,
H4C12, MZT2B, TOMM7, BDH2, KIZ, THBS4, HMGN1, CNBD1, PRR5, NCOA7, PSMG2, E2F4, ELP1, H2AC12, POLR1H, CDYL, USP28, UCMA, TMEM65, UQCC2, FBH1, WASHC3, ZSWIM7, SPATA6L, RIMBP3,
CTAG1A, RPLP1, ZC3H15, TMEM258, DMRTB1, IGFLR1, CYP20A1, TMEM51, POLR2J, LSM7, DGUOK, RPL38, GGH, MRPS18C, UBE2D2, TRIM49C, FAM90A13, TRIM64C, AKT3, PPP2R3B, RASGRF1, MCMBP, EEF1A2, CDS1, COX6A1,
TSG101, GNB1, TUSC3, SELENON, SRPX2, FAM90A19, DAB2IP, PSMD7, GDPGP1, ADGRA3, CNRIP1, H4C9, CT47A1, HACD2, PSMA4, TOMM70, TEDC1, SUV39H2, NANOS1, PRRG3, SOD1, RAB4A, DPY30, TRAK1, NIPSNAP3B,
MRPS18B, REV1, RPL24, CNN1, KCMF1, POLR2J2, APOO, FNDC3B, SURF1, PANK2, PABPC3, TMEM14B, TPT1P8, COQ6, RIMBP3C, H4C3, MLLT10, FADS3, FAM90A9, MIS18A, CERS2, SFT2D1, RPS6KL1, COX6B1, DAD1,
CTSH, PLK3, FAM90A15, SLC10A3, FHL3, CD36, RAB14, PRELID3B, CT47A4, RBPMS, THOC7, ACTR1B, HSPE1, TSPAN15, FABP5P3, RPS29, EML1, ATP1B1, ZNRF3, H2AB2, POLE4, SLC26A6, NUDT16L1, MIX23, XPO6,
LOXL3, MALRD1, RPS28, DDX1, PGBD5, MEX3D, NSL1, OR1E3, CYLD, MTIF3, SNAP29, SASS6, UBE2R2, CPED1, GNG5, ATP5PF, PSMA7, DTNBP1, TPTEP2-CSNK1E, ZNF575, ETFA, DDRGK1, PWP1, VPS26B, LSM3,
SMS, NUCKS1, OSGEPL1, SLC3A1, IL27RA, ZDHHC12, GNPDA2, RPL14, NDUFB10, POLR2K, DCUN1D1, TMEM106C, GLB1L, PSMB3, MRPS33, NPC1, TMEM11, SCRIB, FAM217B, CBX7, BCAS3, SERF1A, FUT8, FAM90A17, ZCCHC3,
HACL1, FEZF2, RIMBP3B, ZRSR2P1, CD81, AHCYL2, TEAD3, SRF, RPL32, CD55, PMPCB, VPS72, CAMLG, NACA, TBC1D9, NGDN, RNF181, KATNA1, CLTC, RPL30, PRKAR2B, MAP2K2, MCTP1, RAP2B, PTDSS2,
POLR2H, H3C15, DYNLT1, POLB, ZFYVE21, TFAP2B, XKR8, AKR1C1, MIGA1, KCNQ1, SLC35A1, CCNA2, TST, SHD, TMEM14DP, RPS10, PNCK, GABRR3, OGFR, H4C5, MALSU1, OAZ3, AP1M2, ATP5MG, ATG4D,
NT5DC2, ANKRD17, RBX1, RBPMS2, PPP1R42, ANAPC10, TRMT1L, SNRPD1, MTFR2, BOD1, ETV3L, CT47A9, ATP5F1B, MSX1, SNX24, FBXL14, TMEM140, POT1, EIF3F, NSUN6, CADPS, EPRS1, REC114, ZFPL1, SSBP4,
GKAP1, TEX30, CENPW
